Organism: Xenopus tropicalis
Source: Gene Ontology annotations
Aspect: biological process
Evidence codes: IBA biological aspect of ancestor; IEA electronic annotation; ISS sequence or structural similarity

Genes annotated directly: acts upstream of or within, IEA (89):
alkbh2, apex1, apex2, atm, blm, brca1, brca2, brcc3, brip1, cenpx, cry-dash, dclre1a, dmap1, dmc1, dntt, eepd1, eme1, eme2, ercc1, ercc4, ercc5, ercc6, exo1, fan1, fancd2,
fanci, fancm, gtf2h2, hus1, lig1, lig3, lig4, LOC100145131, LOC100490020, LOC116407079, LOC116409665, mbd4, mcph1, mutyh, nbn, neil1, neil2, neil3, nsmce1, nthl1, ogg1, parp1, parp2, pif1, pnkp,
polb, pole, polh, poli, polk, poll, polm, poln, prkdc, rad18, rad50, rad51, rad51c, rad51d, rad52, rbbp8, recql, recql5, rev1, rev3l, rfc1, rpa1, rpa2, rpa3, rtel1,
slx1a, slx4, sprtn, supt16h, trex2, ung, uvrag, wrn, wrnip1, XB5765667, xpc, xrcc2, xrcc3, xrcc5

Genes annotated directly: acts upstream of or within, IEA | involved in, IBA (12):
- alkbh3 (alkB homolog 3, alpha-ketoglutarate-dependent dioxygenase)
- ddb2 (damage-specific DNA binding protein 2)
- rad17 (RAD17 checkpoint clamp loader component)
- LOC108645394 (ATP-dependent DNA helicase RecG-like)
- nsmce4a (NSE4 homolog A, SMC5-SMC6 complex component)
- rfc3 (replication factor C subunit 3)
- rad9b (RAD9 checkpoint clamp component B)
- tdp1 (tyrosyl-DNA phosphodiesterase 1)
- ino80 (INO80 complex ATPase subunit)
- inip (INTS3 and NABP interacting protein)
- mgmt (O-6-methylguanine-DNA methyltransferase)
- rad9a (RAD9 checkpoint clamp component A)

Genes annotated directly: acts upstream of or within, ISS (4):
adprs, fmr1, nabp2, vcp

Genes annotated directly: involved in, IBA (27):
atrip rfc5 mad2l2 timeless ddb1 ube2b rad1 LOC100145162 gtf2h1 rmi2 top3b top3a atr hltf ube2a ttf2 rfc4 smarcal1 mnat1 ercc6l rfc2 ep400 dot1l wdhd1 fancl
zranb3 ube2u

Further genes annotated to more specific terms (140):
abraxas1, actr8, ankle1, ap5s1, aplf, aptx, babam1, babam2, brme1, cdc45, cdca5, csnk2a1, dclre1c, ddx1, ercc2, ercc3, ercc6l2, ercc8, faap100, faap24, fanca, fancb, fancbl, fancc, fance,
fancf, fancg, fbh1, fen1, fignl1, fto, gins2, gins4, gtf2h3, gtf2h4, gtf2h5, hells, helq, hmces, hrob, huwe1, kat5, leprotl1, LOC100491855, LOC100495796, LOC100496021, LOC100497907, LOC101732237, LOC101735078, mbtd1,
mcm2, mcm4, mcm5, mcm6, mcm6.2, mcm7, mcm8, mcm9, mcmdc2, mgme1, mlh1, mlh3, mms22l, mpg, mpnd, mre11, msh2, msh3, msh4, msh5, msh6, mta1, mus81, mysm1, neurl4,
nhej1, nipbl, nsmce2, nucks1, palb2, parp3, paxx, pms1, pms2, pola1, pold1, pold3, polq, polr2i, ppp4c, proser1, rad21, rad23b, rad51ap1, rad54b, rad54l, rdm1, rec8, recql4, rfwd3,
rhno1, rmi1, rnaseh2a, rnf138, rnf168, rnf169, rnf8, sem1, sfr1, six6os1, smarcad1, smc5, smc6, smc6.2, smchd1, smug1, spata22, spidr, spo11, swi5, swsap1, sycp1, tdg, tex264, tonsl,
tp53bp1, trip13, uimc1, usp47, uvssa, vcpip1, wdr48, xndc1n, xpa, xrcc1, xrcc4, xrcc6, zfyve26, zmcm3, zswim7

GO term: DNA repair
The process of restoring DNA after damage. Genomes are subject to damage by chemical and physical agents in the environment (e.g. UV and ionizing radiations, chemical mutagens, fungal and bacterial toxins, etc.) and by free radicals or alkylating agents endogenously generated in metabolism. DNA is also damaged because of errors during its replication. A variety of different DNA repair pathways have been reported that include direct reversal, base excision repair, nucleotide excision repair, photoreactivation, bypass, double-strand break repair pathway, and mismatch repair pathway.
Identifier: GO:0006281
Parent terms: is a DNA metabolic process; is a DNA damage response
Child terms with annotated genes: single strand break repair (5); recombinational repair (78); DNA synthesis involved in DNA repair (5); base-excision repair (26); nucleotide-excision repair (30); pyrimidine dimer repair (1); mismatch repair (15); double-strand break repair (135); DNA alkylation repair (3); interstrand cross-link repair (24); mitochondrial DNA repair (3); DNA replication proofreading (2); UV-damage excision repair (3); protein-DNA covalent cross-linking repair (4)
